Organism: Xenopus laevis
Source: Gene Ontology annotations
Aspect: biological process
Evidence codes: IDA direct assay; IEA electronic annotation

Genes annotated directly (1):
- drg1.L (developmentally regulated GTP binding protein 1 L homeolog): acts upstream of or within, IDA PMID:28855639; IEA

GO term: positive regulation of microtubule polymerization
Any process that activates or increases the frequency, rate or extent of microtubule polymerization.
Identifier: GO:0031116
Synonyms: up regulation of microtubule polymerization; up-regulation of microtubule polymerization; upregulation of microtubule polymerization
Parent terms: is a positive regulation of microtubule polymerization or depolymerization; is a regulation of microtubule polymerization; is a positive regulation of protein polymerization; is a positive regulation of supramolecular fiber organization
Regulates: positively regulates microtubule polymerization
